Organism: Caenorhabditis elegans
Source: WormBase anatomy annotations

Genes expressed here (141):
- aho-3 (Alpha/beta hydrolase domain-containing protein aho-3): WBPaper00040997
- lin-4 (ncRNA): WBPaper00041184
- sel-10 (F-box/WD repeat-containing protein sel-10): WBPaper00030844
- kal-1 (WAP-type 'four-disulfide core): WBPaper00004727; WBPaper00005138; WBPaper00005236 | enriched, WBPaper00065841
- rsbp-1 (Abi_C domain-containing protein): WBPaper00035489; WBPaper00038444
- cdh-3 (Cadherin-3): WBPaper00002636
- dsh-1 (DiSHevelled related): WBPaper00040178
- gbas-1 (G-protein alpha subunit activating protein gbas-1): WBPaper00048975
- tph-1 (Biopterin-dependent aromatic amino acid hydroxylase family profile domain-containing protein): WBPaper00003903; WBPaper00031671; WBPaper00036766; 1 more | enriched, WBPaper00065841 | uncertain, WBPaper00003783
- unc-14 (RUN domain-containing protein): WBPaper00002845
- abts-1 (Anion exchange protein): WBPaper00038249
- exc-7 (RRM domain-containing protein): WBPaper00058767
- tbb-4 (Tubulin beta-4 chain): WBPaper00036195
- glr-5 (GLutamate Receptor family (AMPA)): WBPaper00004567 | enriched, WBPaper00065841
- mab-23 (DM domain-containing protein mab-23): WBPaper00005463
- gei-8 (Nuclear receptor corepressor 1): WBPaper00042128
- egl-46 (Transcription factor egl-46): WBPaper00004624; WBPaper00045993; WBPaper00053860; 1 more
- nid-1 (Nidogen): WBPaper00003979
- vang-1 (Vang-like protein): WBPaper00040178
- unc-2 (Voltage-dependent calcium channel type A subunit alpha-1): WBPaper00006005
- hlh-3 (Helix-loop-helix protein 3): WBPaper00031977; WBPaper00053860
- irk-1 (Inward rectifier potassium channel irk-1): WBPaper00040701; WBPaper00041734 | enriched, WBPaper00065841
- unc-9 (Innexin;Innexin unc-9): WBPaper00034741
- mau-2 (Maternal uncoordinated protein 2): WBPaper00024594
- mec-6 (Mechanosensory abnormality protein 6): WBPaper00005591
- nhx-5 (Sodium/hydrogen exchanger): WBPaper00005421
- nlg-1 (Carboxylesterase type B domain-containing protein;Neuroligin-1): WBPaper00035615; WBPaper00038444; WBPaper00055922
- flp-34 (FMRF-Like Peptide): WBPaper00059878 | enriched, WBPaper00065841
- gab-1 (Gamma-aminobutyric acid receptor subunit beta): WBPaper00050266 | enriched, WBPaper00065841
- mom-2 (Protein mom-2): WBPaper00024383
- srj-13 (Serpentine Receptor, class J): WBPaper00053510
- nck-1 (NCK (Non-Catalytic region of tyrosine Kinase) adaptor protein family): WBPaper00038275
- ZC506.1 (alpha-1,2-Mannosidase): WBPaper00062528
- inx-3 (Innexin-3): WBPaper00034741
- arr-1 (Beta-arrestin arr-1): WBPaper00025173
- lin-39 (Homeobox protein lin-39): WBPaper00032330
- nlp-3 (Neuropeptide-Like Protein): WBPaper00004975; WBPaper00054725; WBPaper00056096 | enriched, WBPaper00065841
- ins-18 (INSulin related): WBPaper00041178
- ceh-13 (Homeobox protein ceh-13): WBPaper00032330
- lgc-58 (Ligand-Gated ion Channel): WBPaper00015370 | enriched, WBPaper00065841
- lin-41 (Protein lin-41): WBPaper00061922
- lgc-37 (Ligand-Gated ion Channel): WBPaper00050266 | enriched, WBPaper00065841
- eor-2 (EOR-2): WBPaper00024373
- puf-9 (PUM-HD domain-containing protein): WBPaper00029255
- lin-2 (Protein lin-2): WBPaper00049582
- egl-18 (Putative transcription factor egl-18): WBPaper00053860
- sax-3 (Protein sax-3): WBPaper00002997; WBPaper00060815
- unc-86 (Transcription factor unc-86): WBPaper00001357; WBPaper00031910; WBPaper00053860; 2 more | enriched, WBPaper00065841
- elpc-3 (Elongator complex protein 3): WBPaper00034713
- irk-3 (IRK_C domain-containing protein;Inward rectifier potassium channel C-terminal domain-containing protein): WBPaper00040701
- syg-1 (Ig-like domain-containing protein;Synaptogenesis protein syg-1): WBPaper00025141 | uncertain, WBPaper00005760
- tba-6 (Tubulin alpha chain): WBPaper00036195
- ptps-1 (Putative 6-pyruvoyl tetrahydrobiopterin synthase): WBPaper00044605; WBPaper00046585
- egl-5 (Homeobox protein egl-5): WBPaper00001767; WBPaper00003426; WBPaper00031910; 2 more | enriched, WBPaper00065841
- bas-1 (Aromatic-L-amino-acid decarboxylase): WBPaper00024422 | enriched, WBPaper00065841
- glb-1 (Globin-like protein): uncertain, WBPaper00032254
- pxf-1 (Rap guanine nucleotide exchange factor;Rap guanine nucleotide exchange factor 2): WBPaper00024891
- ceh-20 (Homeobox protein ceh-20): WBPaper00025016; WBPaper00060123
- grk-2 (G protein-coupled receptor kinase 2): WBPaper00050796
- tmc-1 (Transmembrane channel-like protein 1): WBPaper00053659
- sra-35 (Serpentine Receptor, class T): WBPaper00053510
- nra-4 (Nicotinic receptor-associated protein 4): WBPaper00034730
- fntb-1 (Protein farnesyltransferase subunit beta): WBPaper00049708
- gar-2 (G-protein coupled receptors family 1 profile domain-containing protein;Muscarinic acetylcholine receptor gar-2): WBPaper00004388
- igcm-1 (B-cell receptor CD22-like): WBPaper00032076
- che-7 (Innexin): WBPaper00005286
- arrd-17 (Arrestin domain-containing protein 17): WBPaper00040739 | enriched, WBPaper00065841
- mig-2 (Ras-related C3 botulinum toxin substrate 1;Signal recognition particle protein): WBPaper00002878
- ast-1 (Transcription factor ast-1): WBPaper00053860 | enriched, WBPaper00065841
- fmi-1 (Cadherin EGF LAG seven-pass G-type receptor fmi-1): WBPaper00037648 | enriched, WBPaper00065841
- srab-8 (Serpentine Receptor, class AB (Class A-like)): WBPaper00053510
- egl-21 (Carboxypeptidase E): WBPaper00005776
- sem-4 (Spalt-like protein sem-4): WBPaper00004300; WBPaper00053860 | enriched, WBPaper00065841
- nlp-15 (Neuropeptide-Like Protein): WBPaper00004975 | enriched, WBPaper00065841
- mpz-1 (PDZ domain-containing protein): WBPaper00028370
- zag-1 (Zinc finger E-box-binding homeobox protein zag-1): WBPaper00055360; WBPaper00060123
- ebax-1 (SWIM-type domain-containing protein): WBPaper00044158
- dhc-3 (Dynein Heavy Chain): WBPaper00039784
- goa-1 (Guanine nucleotide-binding protein G(o) subunit alpha): WBPaper00002141
- egl-3 (Neuroendocrine convertase 2): WBPaper00004977
- gsa-1 (Guanine nucleotide-binding protein G(s) subunit alpha): WBPaper00002824
- kcc-2 (K+/Cl-Cotransporter): WBPaper00035082
- mir-234 (ncRNA): WBPaper00056892
- ham-3 (SWI/SNF chromatin-remodeling accessory subunit 1): WBPaper00042069
- unc-53 (Adapter protein unc-53;Calponin-homology (CH) domain-containing protein): WBPaper00005353
- dip-2 (AMP-dependent synthetase/ligase domain-containing protein;DMAP1-binding domain-containing protein): WBPaper00055562
- plr-1 (putative E3 ubiquitin-protein ligase plr-1): WBPaper00044679
- rep-1 (Rab proteins geranylgeranyltransferase component A 1): WBPaper00032402
- rsy-1 (Arginine/serine-rich protein PNISR): WBPaper00032993
- ttr-11 (Transthyretin-like family protein): WBPaper00055000
- egl-43 (Zinc finger protein egl-43): WBPaper00003422
- unc-76 (MitMem_reg domain-containing protein;UNC-76): WBPaper00002751
- nhr-62 (NR LBD domain-containing protein;Nuclear hormone receptor family member nhr-62): WBPaper00044037
- elpc-1 (Elongator complex protein 1): WBPaper00034713
- ham-2 (Zinc finger protein ham-2): WBPaper00003422
- unc-69 (Short coiled-coil protein;Short coiled-coil protein homolog): WBPaper00027646
- unc-73 (CRAL-TRIO domain-containing protein;DH domain-containing protein;Rho guanine nucleotide exchange factor 26;Triple functional domain protein): WBPaper00003027; WBPaper00026785
- unc-17 (Vesicular acetylcholine transporter unc-17): WBPaper00049020
- egl-1 (Programmed cell death activator egl-1): WBPaper00003631
- amx-2 (monoamine oxidase): WBPaper00050796
- egl-47 (putative G-protein coupled receptor egl-47): WBPaper00024411 | enriched, WBPaper00065841
- lin-14 (Protein lin-14): WBPaper00041184
- swsn-2.2 (SWI/SNF chromatin-remodeling accessory subunit 2): WBPaper00042069
- mig-10 (Abnormal cell migration protein 10): WBPaper00031901
- catp-8 (putative manganese-transporting ATPase catp-8): WBPaper00061583
- ret-1 (Reticulon-like protein): WBPaper00050392
- top-1 (DNA topoisomerase 1): WBPaper00040927
- hbl-1 (C2H2-type domain-containing protein;Hunchback-like protein): WBPaper00003392
- cca-1 (Voltage-dependent T-type calcium channel subunit alpha): WBPaper00050728
- prkl-1 (LIM zinc-binding domain-containing protein): WBPaper00040178
- unc-103 (Cyclic nucleotide-binding domain-containing protein;Potassium voltage-gated channel unc-103): WBPaper00005799
- ulp-4 (Ubiquitin-like protease 4): WBPaper00045692
- egl-44 (TEA domain-containing protein;Transcription enhancer factor-like protein egl-44): WBPaper00004624; WBPaper00055360
- set-2 (Histone-lysine N-methyltransferase set-2): WBPaper00060014
- inx-7 (Innexin;Innexin-7): WBPaper00034741
- unc-77 (Sodium leak channel NALCN): WBPaper00031592
- aak-2 (5'-AMP-activated protein kinase catalytic subunit alpha-2): WBPaper00031692
- grd-6 (Ground-like domain-containing protein): WBPaper00003717
- ife-4 (Eukaryotic translation initiation factor 4E-4): WBPaper00024654
- hlh-14 (Helix-loop-helix protein 14): WBPaper00006354; WBPaper00039776
- eat-16 (RGS domain-containing protein;Regulator of G-protein signaling 7): WBPaper00003592
- madd-2 (E3 ubiquitin-protein ligase TRIM9): WBPaper00036484; WBPaper00036485
- eel-1 (HECT-type E3 ubiquitin transferase): WBPaper00051148
- kin-20 (Casein kinase I isoform delta): WBPaper00024931
- flp-19 (WANQVRF-amide): WBPaper00024197 | enriched, WBPaper00065841
- unc-51 (Serine/threonine-protein kinase unc-51): WBPaper00002845
- pezo-1 (Piezo-type mechanosensitive ion channel component 1): WBPaper00062438
- ari-1.1 (E3 ubiquitin-protein ligase ari-1.1): WBPaper00027075
- sdn-1 (Syndecan;putative syndecan): WBPaper00051317
- clh-3 (Chloride channel protein;Chloride channel protein clh-3): WBPaper00003797; WBPaper00004423 | enriched, WBPaper00065841
- acr-14 (AcetylCholine Receptor): WBPaper00025141; WBPaper00030839
- ten-1 (EGF-like domain-containing protein;Teneurin-1;Tox-GHH domain-containing protein): WBPaper00025239
- lgc-53 (Neur_chan_memb domain-containing protein): WBPaper00050525
- ida-1 (Receptor-type tyrosine-protein phosphatase-like ida-1): WBPaper00013484; WBPaper00004433; WBPaper00006469; 1 more
- baz-2 (Bromodomain adjacent to zinc finger domain protein 2): WBPaper00003499; WBPaper00003997
- cam-1 (Tyrosine-protein kinase receptor cam-1): WBPaper00003653
- lgc-55 (Ligand-Gated ion Channel): WBPaper00033406; WBPaper00050437
- egl-6 (G-protein coupled receptors family 1 profile domain-containing protein): WBPaper00032201 | enriched, WBPaper00065841
- ags-3 (Activator of G protein signaling;TPR_REGION domain-containing protein;Tetratricopeptide repeat protein 28): WBPaper00040078
- nlp-1 (Neuropeptide-like protein 1): WBPaper00032908
- cat-1 (Major facilitator superfamily (MFS) profile domain-containing protein): WBPaper00003348; WBPaper00033045 | enriched, WBPaper00065841

Genes expressed here: WBPaper00060123 (15):
- ceh-100 (Homeobox domain-containing protein)
- ceh-18 (Homeobox protein ceh-18;POU domain protein)
- ceh-21 (Homeobox protein ceh-21)
- ceh-30 (Homeobox protein ceh-30)
- ceh-38 (Homeobox protein ceh-38;One cut domain family member)
- ceh-39 (Homeobox protein ceh-39)
- ceh-41 (Homeobox domain-containing protein)
- ceh-44 (Homeobox protein cut-like ceh-44)
- ceh-48 (One cut domain family member)
- ceh-58 (Homeobox domain-containing protein)
- ceh-74 (Homeobox domain-containing protein)
- ceh-82 (Homeobox domain-containing protein)
- ceh-88 (Homeobox domain-containing protein)
- ceh-89 (Homeodomain-only protein)
- unc-62 (Homeobox protein unc-62)

Genes expressed here: enriched, WBPaper00065841 (178):
aat-2, acy-4, ador-1, aex-2, aexr-2, AH9.4, apt-9, avr-15, B0507.3, best-9, C07F11.2, C11E4.8, C17G10.7, C23H5.8, C24D10.49, C30A5.10, C30A5.16, C30A5.4, C32F10.4, C34E7.3, C36B7.3, C47E8.10, C47E8.3, C56A3.10, cat-4,
CD4.1, chhy-1, chw-1, col-68, ctdh-1, cysl-1, deg-1, dmsr-3, dmsr-7, dos-1, dsl-3, dyla-1, dzpr-1, E01G4.7, efn-4, eva-1, exp-2, F09F9.5, F10D7.11, F10E7.9, F12F3.7, F14D7.2, F14D7.4, F20B6.4, F20E11.17,
F22E12.3, F23C8.13, F31B12.4, F31F4.17, F32D8.2, F32D8.3, F35C11.3, F35C11.7, F35C8.9, F36D4.1, F36D4.4, F36F2.8, F40A3.7, F40H3.6, F42A9.18, F52D10.2, F52D10.4, F54B3.2, F54B3.4, F54E4.4, F54F11.1, F54H12.4, flp-2, flp-22, flp-24,
flp-26, flp-28, flp-3, glb-10, glb-13, glb-7, gon-1, gon-2, gpa-6, gst-11, H01G02.3, H04M03.12, hot-5, hot-7, ifp-1, ins-17, inx-1, jkk-1, K03H6.5, K07D4.4, K10C9.1, K10D6.4, kcnl-3, lgc-39, lron-11,
M05B5.3, M6.4, mltn-12, nhr-135, nhr-161, nlp-36, nlp-5, nlp-55, nlp-68, nlp-70, nlp-80, npr-14, npr-17, npr-18, npr-26, npr-29, npr-36, npr-37, npr-5, nssp-23, nssp-29, nssp-45, nssp-87, nssp-91, oac-1,
octr-1, oig-4, pbo-6, pfut-1, pugs-6, R01H2.7, R07E3.6, R07E4.1, R11.3, R11G10.3, semi-1, ser-4, slc-17.1, spd-3, spe-15, srab-14, srab-4, srb-15, srd-32, srd-33, srh-101, srh-245, srh-246, srj-6, srsx-6,
srsx-7, sru-33, sru-47, syd-1, T02E1.8, T05F1.8, T24F1.4, T25B6.3, T25B9.3, tag-180, tkr-1, trh-1, trhr-1, try-16, ubc-17, unc-52, W04C9.8, W05E10.2, W08F4.13, Y47A7.2, Y65B4A.2, Y66C5A.1, zig-8, zipt-15, ZK1128.3,
ZK507.3, ZK757.10, ztf-11

Structure: HSNL
Herm. specific motor neurons (die in male embryo), innervate vulval muscles, serotonergic
Identifier: WBbt:0004758
Parent terms: is a HSN
